GWASdb SNP-Disease Associations
Organism: Homo sapiens
Source: Harmonizome
SNP-disease association p-values curated from published GWAS

KIF7, TPPP, TICRR (otitis media; A otitis which involves inflammation of the middle ear. (Human Disease Ontology, DOID_10754))
ATXN1 (pathological gambling; An impulse control disorder that involves the uncontrollable impulse to gamble, irrespective of the interference the behaviour has on the individual's life. (Human Disease Ontology, DOID_12399))
RNF213 (moyamoya disease; A cerebral arterial disease characterized by constriction of certain arteries at the base of the brain. Blood flow is blocked by the constriction and also by blood clots. (Human Disease Ontology, DOID_13099))
DLG2, TCN2, NHS, PCSK9, DDX1 (nephroblastoma; A kidney cancer that affects the kidneys and typically located_in children. (Human Disease Ontology, DOID_2154))
JAK2 (polycythemia; Abnormally high mass or concentration of red blood cells in the blood, either due to an increase in erythropoiesis or a decrease in plasma volume. (Experimental Factor Ontology, EFO_0005804))
SHROOM3, STAT6, ERICH5, SNTB1, DSG1 (esophagitis)
SCN1A (focal epilepsy; An epilepsy syndrome that is characterised by seizures that are preceded by an isolated disturbance of a cerebral function and arise from an epileptic focus, a small portion of the brain that serves as the irritant driving the epileptic response. (Human Disease Ontology, DOID_2234))
MYH6, HOMEZ (sick sinus syndrome; Xref MGI. (Human Disease Ontology, DOID_13884))
FBXO40, STXBP5L (facial dermatosis)
JAK2 (bone marrow disease)
AKAP13, LOC100507462, SIPA1L1 (peripartum cardiomyopathy)
SERINC5 (borderline personality disorder; A personality disorder that involves a prolonged disturbance of personality function characterized by depth and variability of moods. (Human Disease Ontology, DOID_10930))
TCF4, PTPRG (corneal dystrophy)
GPCPD1 (visual pathway disease)
AGBL1, CAMK1D (drug psychosis)
GPCPD1 (visual cortex disease)
NTN4, PELI1 (contact dermatitis)
ANKFN1, UCHL5, CHST11 (cannabis abuse; A substance abuse that involves the recurring use of cannabis despite negative consequences. (Human Disease Ontology, DOID_9505))
TNFSF13 (immunoglobulin alpha deficiency; A B cell deficiency that is an autosomal recessive disorder caused by mutation in the IgA (CD79 alpha) antigen receptor. (Human Disease Ontology, DOID_0060025))
TP53, MC1R, CLPTM1L, PADI6, UBAC2 (skin carcinoma; A skin cancer that is located_in tissues of the skin and develops from epithelial cells. (Human Disease Ontology, DOID_3451))
KIF7, TPPP, TICRR (middle ear disease)
TNRC6B, BET1L (reproductive organ benign neoplasm; An organ system benign neoplasm that is located_in reproductive system organs. (Human Disease Ontology, DOID_0050622))
HLA-C, TRAF3IP2 (psoriatic arthritis; A syndrome that occurs in humans with psoriasis who also experience symptoms similar to arthritis. (Human Disease Ontology, DOID_9008))
MYH6, HOMEZ (sinoatrial node disease; A heart conduction disease that is characterized by dysfunction of the impulse-generating (pacemaker) tissue located in the right atrium of the heart which generates normal sinus rhythm. (Human Disease Ontology, DOID_0050824))
NTN4, PELI1 (allergic contact dermatitis; A contact dermititis that is an allergic skin reaction to foreign chemical or substances leading to red, itchy, weepy reaction where the skin has come into contact with a substance that the immune system recognizes as foreign. (Human Disease Ontology, DOID_3042))
SCN1A (temporal lobe epilepsy)
TNRC6B, BET1L (uterine benign neoplasm)
FOXE1, TMOD1 (papillary thyroid carcinoma; A thyroid carcinoma that is characterized by the small mushroom shape of the tumor which has a stem attached to the epithelial layer. (Human Disease Ontology, DOID_3969))
ABO (hyperparathyroidism; A parathyroid gland disease characterized by an overactivity of the parathyroid glands, leading to an excess of parathyroid hormone in the body. (Human Disease Ontology, DOID_13543))
IP6K3, FERRY3, CSTA, RGS14, ENPP3 (phosphorus metabolism disease)
